# Fiber

Organism: Homo sapiens
Source: Enrichr library Jensen TISSUES
Set type: genes or proteins expressed in a tissue or cell type
Resource: http://tissues.jensenlab.org/

Genes (263):
ACAN, ACHE, ADCYAP1, AKT1, ALB, AP5B1, APOB, APOE, ARSL, ATP2A1, AVP, BAG1, BAG2, BANF2, BCS1L, BDNF, BFSP1, BFSP2, BGLAP, BGN, BMP2, CA3, CA4, CACNA1S, CALB1,
CALB2, CALCA, CALD1, CALM1, CALM2, CALM3, CAPN3, CARTPT, CASP3, CCK, CD34, CD46, CD68, CDH17, CDH2, CENPA, CFAP126, CHAT, CHL1, CHRNA4, CNR1, CNTF, CNTN2, CNTNAP1, COG2,
CRH, CRP, CRYAA, CRYBB1, CRYGD, CRYGS, CS, CUL3, CXADR, DAG1, DBH, DCN, DECR1, DMD, DNM2, DYSF, ELN, ENO2, ERBB2, F2, FBXO32, FFAR2, FGF13, FGF2, FKTN,
FMOD, FOS, FTO, GAD1, GAL, GAP43, GCG, GDNF, GFAP, GJA1, GJA3, GJA8, GJB1, GNE, GNRH1, GNRH2, GRP, H1-0, H2AC18, H2AC20, HARS2, HAUS6, HCFC1, HCRT, HMGN1,
HTR3A, HTR7, IAPP, IBSP, IGF1, IGLL5, IL1B, IL6, INS, KANTR, KARS1, KISS1, KNG1, KRTAP8-1, LAMA2, LEP, LOX, LRRC15, LRRC4C, LUM, MAG, MAP2, MAPT, MARCHF7, MASP1,
MASP2, MB, MBP, MGAM, MIP, MMD, MMP1, MMP2, MMP9, MPZ, MSTN, MT-ND4, MT-TK, MTM1, MTOR, MYF5, MYF6, MYH1, MYH2, MYH4, MYH6, MYH7, MYL1, MYL9, MYLK,
MYOD1, MYOG, NAA50, NCAM1, NEB, NES, NGF, NGFR, NHERF1, NOL3, NOS1, NOTCH1, NPHS1, NPS, NPY, NTF3, NTRK1, NTRK2, NTRK3, NTS, NXN, OXT, P2RX3, PABPN1, PAX6,
PAX7, PCAT4, PDYN, PENK, PIK3C2A, PLCL1, PLD3, PMP22, PNMT, POLG, POMC, PON1, PPAN, PPARG, PPARGC1A, PPP1R1B, PPY, PRDM10, PRX, PTH2, PTH2R, PVALB, PYY, RBFOX3, REG1A,
RHOA, RTN4, RYR1, SAMHD1, SCARNA14, SCN10A, SCN11A, SCN9A, SDF4, SELENON, SEMA3A, SGCA, SGCD, SHPK, SLC17A6, SLC17A7, SLC18A3, SLC2A4, SLC30A3, SLC32A1, SLC6A3, SLC6A4, SNRPA, SPP1, SST,
SYN1, SYP, TAC1, TAC3, TACR1, TARBP2, TGFB1, TH, THUMPD1, TIA1, TIMP1, TMED4, TNC, TNF, TNMD, TNNI3, TNNT1, TP53, TRDN, TRH, TRIM63, TRPA1, TRPM8, TRPV1, TTN,
TTR, TWIST1, UCHL1, UCP3, UTRN, VCAN, VCL, VEGFA, VIP, VTN, WDTC1, XK, ZFPM1
